Organism: Escherichia coli K-12
Source: Gene Ontology annotations
Aspect: biological process
Evidence codes: IMP mutant phenotype

Genes annotated directly (1):
- valS (valine--tRNA ligase): acts upstream of or within, IMP PMID:11313495

GO term: cytosolic valyl-tRNA aminoacylation
The process of coupling valine to valyl-tRNA in the cytosol, catalyzed by valyl-tRNA synthetase. In tRNA aminoacylation, the amino acid is first activated by linkage to AMP and then transferred to either the 2'- or the 3'-hydroxyl group of the 3'-adenosine residue of the tRNA.
Identifier: GO:0061475
Parent terms: is a valyl-tRNA aminoacylation
